Gene set: Adult Anaplastic Large Cell Lymphoma
Species: Homo sapiens
Database: Harmonizome dataset DisGeNET Gene-Disease Associations
Link: https://www.disgenet.org/browser/0/1/0/C1332182
Set type: disease
Association: gene-disease associations curated from genetic association studies
Measurement: genetic association by data aggregation from genome-wide association and other genetic association studies

Genes (125):
- ACVRL1 (activin A receptor like type 1)
- AKT1 (AKT serine/threonine kinase 1)
- ALK (ALK receptor tyrosine kinase)
- ANPEP (alanyl aminopeptidase, membrane)
- ATIC (5-aminoimidazole-4-carboxamide ribonucleotide formyltransferase/IMP cyclohydrolase)
- BATF3 (basic leucine zipper ATF-like transcription factor 3)
- BCL10 (BCL10 immune signaling adaptor)
- BCL2 (BCL2 apoptosis regulator)
- BCL2L11 (BCL2 like 11)
- BCL3 (BCL3 transcription coactivator)
- BIRC2 (baculoviral IAP repeat containing 2)
- BIRC3 (baculoviral IAP repeat containing 3)
- BRAF (B-Raf proto-oncogene, serine/threonine kinase)
- BSG (basigin (Ok blood group))
- CALM2 (calmodulin 2)
- CCL11 (C-C motif chemokine ligand 11)
- CCL5 (C-C motif chemokine ligand 5)
- CCND1 (cyclin D1)
- CCR3 (C-C motif chemokine receptor 3)
- CCR8 (C-C motif chemokine receptor 8)
- CD274 (CD274 molecule)
- CDK6 (cyclin dependent kinase 6)
- CDKN1A (cyclin dependent kinase inhibitor 1A)
- CDKN1B (cyclin dependent kinase inhibitor 1B)
- CDKN2A (cyclin dependent kinase inhibitor 2A)
- CDKN2B (cyclin dependent kinase inhibitor 2B)
- CEBPB (CCAAT enhancer binding protein beta)
- CFLAR (CASP8 and FADD like apoptosis regulator)
- CIB1 (calcium and integrin binding 1)
- CKAP4 (cytoskeleton associated protein 4)
- CLIP1 (CAP-Gly domain containing linker protein 1)
- CLU (clusterin)
- COIL (coilin)
- COL15A1 (collagen type XV alpha 1 chain)
- CSF1R (colony stimulating factor 1 receptor)
- CTNNB1 (catenin beta 1)
- CXCR3 (C-X-C motif chemokine receptor 3)
- DPP4 (dipeptidyl peptidase 4)
- DUSP22 (dual specificity phosphatase 22)
- EBI3 (Epstein-Barr virus induced 3)
- EGFR (epidermal growth factor receptor)
- ETFA (electron transfer flavoprotein subunit alpha)
- ETS1 (ETS proto-oncogene 1, transcription factor)
- EZH2 (enhancer of zeste 2 polycomb repressive complex 2 subunit)
- FAS (Fas cell surface death receptor)
- FLT3 (fms related receptor tyrosine kinase 3)
- FOS (Fos proto-oncogene, AP-1 transcription factor subunit)
- FOSB (FosB proto-oncogene, AP-1 transcription factor subunit)
- FOXO3 (forkhead box O3)
- GRB2 (growth factor receptor bound protein 2)
- HRNR (hornerin)
- IFNG (interferon gamma)
- IGF1 (insulin like growth factor 1)
- IGH (immunoglobulin heavy locus)
- IL10 (interleukin 10)
- IL17A (interleukin 17A)
- IL18R1 (interleukin 18 receptor 1)
- IL1R1 (interleukin 1 receptor type 1)
- IL22 (interleukin 22)
- IL2RA (interleukin 2 receptor subunit alpha)
- IL5 (interleukin 5)
- INSR (insulin receptor)
- IRF4 (interferon regulatory factor 4)
- ISG20 (interferon stimulated exonuclease gene 20)
- JAK3 (Janus kinase 3)
- JUN (Jun proto-oncogene, AP-1 transcription factor subunit)
- JUNB (JunB proto-oncogene, AP-1 transcription factor subunit)
- JUND (JunD proto-oncogene, AP-1 transcription factor subunit)
- KIT (KIT proto-oncogene, receptor tyrosine kinase)
- KRT20 (keratin 20)
- LGALS1 (galectin 1)
- MAGEH1 (MAGE family member H1)
- MAPK14 (mitogen-activated protein kinase 14)
- MAPK3 (mitogen-activated protein kinase 3)
- MAPK8 (mitogen-activated protein kinase 8)
- MCC (MCC regulator of Wnt signaling pathway)
- MCL1 (MCL1 apoptosis regulator, BCL2 family member)
- MS4A1 (membrane spanning 4-domains A1)
- MSN (moesin)
- MUC1 (mucin 1, cell surface associated)
- MYC (MYC proto-oncogene, bHLH transcription factor)
- MYH9 (myosin heavy chain 9)
- NCAM1 (neural cell adhesion molecule 1)
- NFATC1 (nuclear factor of activated T cells 1)
- NOS1 (nitric oxide synthase 1)
- NOS2 (nitric oxide synthase 2)
- NPM1 (nucleophosmin 1)
- NR0B2 (nuclear receptor subfamily 0 group B member 2)
- NRP1 (neuropilin 1)
- NTRK1 (neurotrophic receptor tyrosine kinase 1)
- PAEP (progestagen associated endometrial protein)
- PDCD1 (programmed cell death 1)
- PDCD1LG2 (programmed cell death 1 ligand 2)
- PDGFRA (platelet derived growth factor receptor alpha)
- PDLIM2 (PDZ and LIM domain 2)
- PDLIM7 (PDZ and LIM domain 7)
- PKM (pyruvate kinase M1/2)
- PTBP1 (polypyrimidine tract binding protein 1)
- PTK2B (protein tyrosine kinase 2 beta)
- PTPN6 (protein tyrosine phosphatase non-receptor type 6)
- RAG1 (recombination activating 1)
- RAG2 (recombination activating 2)
- RPE65 (retinoid isomerohydrolase RPE65)
- RPTN (repetin)
- S100A10 (S100 calcium binding protein A10)
- SERPINA1 (serpin family A member 1)
- SLC12A9 (solute carrier family 12 member 9)
- SLPI (secretory leukocyte peptidase inhibitor)
- SOAT1 (sterol O-acyltransferase 1)
- SOCS3 (suppressor of cytokine signaling 3)
- ST6GAL1 (ST6 beta-galactoside alpha-2,6-sialyltransferase 1)
- STAT1 (signal transducer and activator of transcription 1)
- STAT3 (signal transducer and activator of transcription 3)
- TCHHL1 (trichohyalin like 1)
- TFG (trafficking from ER to golgi regulator)
- TIMP1 (TIMP metallopeptidase inhibitor 1)
- TNF (tumor necrosis factor)
- TNFRSF8 (TNF receptor superfamily member 8)
- TP53 (tumor protein p53)
- TP63 (tumor protein p63)
- TPM3 (tropomyosin 3)
- TRAF1 (TNF receptor associated factor 1)
- UVRAG (UV radiation resistance associated)
- WDR48 (WD repeat domain 48)
- YY1 (YY1 transcription factor)
